Factor: NFE2L3 (NFE2 like bZIP transcription factor 3)
Species: Homo sapiens
Database: GTRD 20.06
Method: at least one ChIP-seq meta-cluster of the factor in the promoter, -1000 to +100 bp from the transcription start site

Bound genes (22):
AC113189.3, CA5BP1, CDCA4, CHL1-AS1, COL6A2, EEF1AKMT3, ENSG00000205622, ENSG00000219284, ENSG00000253784, ENSG00000257060, HNF1A, HOXA-AS3, MARVELD3, MDFI, MIR4514, MTCYBP35, PRKAR1A, RPL6P19, SPSB1, TEP1, TIGD6, TRPC7
